NEURODEVELOPMENTAL DISORDER WITH MICROCEPHALY, HYPOTONIA, AND ABSENT LANGUAGE
Rattus norvegicus, Rat Genome Database disease ontology annotations

Identifier: DOID:9002730
Synonyms: NEDMHAL
Parent terms: is a microcephaly; is a Neurodevelopmental Disorders; is a Muscle Hypotonia; is a language disorder
Evidence codes: ISO sequence orthology

Genes annotated directly (1):
- Psmb1 (proteasome 20S subunit beta 1): ISO from OMIM; ISO from ClinVar PMID:25741868
